Organism: Bos taurus
Source: Gene Ontology annotations
Aspect: biological process
Evidence codes: IBA biological aspect of ancestor; ISS sequence or structural similarity

Genes annotated directly (1):
- BDH2 (3-hydroxybutyrate dehydrogenase 2): involved in, IBA; ISS

GO term: siderophore biosynthetic process
The chemical reactions and pathways resulting in the formation of siderophores, low molecular weight Fe(III)-chelating substances made by aerobic or facultatively anaerobic bacteria, especially when growing under iron deficient conditions. The complexes of Fe(3+)-siderophores have very high stability constants and are taken up by specific transport systems by microorganisms; the subsequent release of iron requires enzymatic action.
Identifier: GO:0019290
Synonyms: siderophore anabolism; siderophore biosynthesis; siderophore formation; siderophore synthesis
Parent terms: is a siderophore metabolic process; is a nonribosomal peptide biosynthetic process; is a secondary metabolite biosynthetic process
